Organism: Homo sapiens
Source: ChEA3 tissue library, prostate
Content: genes co-expressed with the factor in samples of this tissue

Co-expressed genes (300):
CHFR, AKAP13, SPEN, CLUHP3, DNMBP, RP11-252A24.2, XYLT1, CTD-3088G3.8, PIGL, RRN3P1, GTF2IP7, FAM153CP, PRDM11, STARD13, TRMT44, ANKLE2, CRTC3, SRGAP1, TCF7L2, RGMA, GANC, AMPD3, SIK3, NAV2, PMM2,
CCDC32, RASGRP3, TPTEP1, SLC22A20P, RP5-1063M23.3, PLEKHM1, DNM1P51, GAN, PML, WHAMMP3, ZNF154, CYP3A5, HLA-L, SLC44A3-AS1, SYNE3, BEAN1, TSC22D2, CSPG4, TEP1, NPAS2, MMP25, ZNF383, ICOSLG, MIDEAS, TPCN2,
ADAMTS9, USP6NL, UBR4, ADAMTS4, MNT, TMEM106A, HIVEP3, FAM153B, CHP2, RP11-308D16.2, TMC7, PDPK2P, ISG20, SMG1P7, ERC1, RP11-291L22.9, RP11-384K6.6, RP11-381O7.3, ITPRIP, CHST12, KCNK6, KLF6, DNHD1, PRDM2, GABRP,
WHAMM, KIAA1217, C2orf92, MTHFD1P1, RIPOR3, CCDC180, SLC71A3P, MACF1, EPB41L4A, AC007326.1, CHST6, CLCF1, ITPRIPL2, LARGE1, IL21R, AC156455.2, DIP2C-AS1, CCDC150P1, PDXDC2P, RP11-726G1.1, ZNF19, SIAH1, LRRC74B, SLC22A25, OLA1P3,
BACH2, TSPAN10, RDH16, KIAA0040, PRKCH, NBPF14, SIGLEC10, DET1, KAZN, ZRANB1, KIAA2012, MRNIP, EMP1, LDHAL6B, NFKBID, FER1L5, MAML2, RP3-449O17.1, SYNJ2, PEAK1, INSL6, ATF7, PLEKHM1P1, AFG3L1P, GRAMD2B,
ZNF345, CHD2, ETV6, NUTM2D, SLC47A1, KCNC4, ALOX12P2, NBPF9, RTL1, UBE2Q2P1, SCIMP, CCDC200, CLCN6, LAT, POLR1HASP, KMT2A, RP13-726E6.2, ADGRE2, TACC2, ZNF555, KSR1, ACOT11, LRRC37B, MYOM3, LINC00680,
ARAP2, DISC1, TIMM23B, SUSD6, CECR7, CREBBP, RASEF, NBPF3, SLC37A2, PPP1R13B, PGCKA1, ADGRD1, CCL28, STAB2, HELB, MAPKBP1, SMG1P1, TRIOBP, SBF2, CDKL5, SDR42E1, B3GNT7, IL4R, CTTNBP2NL, SMG1P4,
CTD-2554C21.2, SHANK2, NIBAN3, DAPK2, ALDH1A3, FRMD4A, ZNF710, AMZ1, LMO7, SZT2, EVA1C, CLEC16A, RP11-9J18.1, ABTB3, SLC8B1, PARGP1, ADRB3, NOS1, L3MBTL1, DENND2B, GIPR, BANP, AP4S1, USP49, RILPL2,
DPY19L2P2, TIAM2, CASP10, RFFL, CARINH, KLF8, RP11-646I6.3, LASP1NB, DUOX1, MEF2D, CHD7, C12orf60, NPIPB4, CYP17A1, TPTE2P2, C15orf40, SMG1, ZNF611, TBC1D3B, ARHGAP26, NAV3, KIAA1614, BMS1P2, IGFL4, ACSF3,
VPS53, IL17RA, SCAND2P, CTD-2311M21.2, EMP2, ST3GAL2, RSKR, KATNIP, SLC19A3, ZNF200, FRMD4B, RP11-568K15.1, HINFP, SPN, HMBOX1, C2CD3, RNF213, USP31, SUGT1, SMG9, BMS1P17, PTPN14, NTF3, WTIP, UBE2Q2P2,
LA16C-431H6.6, NDEL1, SVIL, MYH7B, GSDMB, MEAK7, SLC1A6, RP11-192H23.4, QPRT, RNASE10, PRICKLE2, NAA60, HCAR1, PDE4B, CA5B, HSD17B2, SOD2, PLEKHA2, CCDC30, SMG1P3, ASPA, ABHD12B, TSKU, MACC1, KCTD14,
CROCCP3, VPS13D, GADL1, GAB2, FUT2, CDKL1, ADAMTSL4, ELK3, ZNF773, NBPF12, NBPF10, PITPNC1, FUT4, DOCK9, FOSL2, GCNT3, RP11-10O17.1, RP11-295P9.13, SH2D3A, BMS1P1, NLRC5, CACNB2, C12orf76, DGKA, ABCA9

Transcription factor: ARID3B (AT-rich interaction domain 3B)
